Organism: Homo sapiens
Source: UniBind robust binding sites (part 2 of 2)
Method: ChIP-seq peaks with a well-placed motif match, within 1000 bases of a transcription start site; from most of the collection's experiments

Genes with a site, most supported first, continued:
UQCC6, APPL2, AC078874.1, AC078929.1, PWP1, KCTD10, UBE3B, ARPC3, SDSL, PXN, SIRT4, MLEC, OASL, AC069209.1, AC069209.2, CAMKK2, VPS33A, ENSG00000256861, HCAR3, SBNO1, SBNO1-AS1, MIR8072, RILPL2, TMED2, ENSG00000247373,
DDX55, TOMM6P1, SLC15A4, GLT1D1, ENSG00000279650, MIPEP, PCOTH, SPATA13-AS1, PARP4, LNX2, ENSG00000186184, FLT3, ALOX5AP, N4BP2L1, ALG5, EXOSC8, ENSG00000251015, MED4, RB1, RB1-DT, THAP12P10, ENSG00000229906, TBC1D4, COMMD6, SPRY2,
MIR17HG, DZIP1, UBAC2, UBAC2-AS1, GPR18, TM9SF2, ENSG00000203441, TEX30, AL354741.1, TNFSF13B, TUBGCP3, PCID2, CUL4A, PARP2, AL355075.4, RPPH1, TEP1, NDRG2, HNRNPC, METTL3, OXA1L, OXA1L-DT, SLC7A7, RBM23, ENSG00000237054,
C14orf93, G2E3-AS1, SRP54, ENSG00000258704, SEC23A, PNN, PNN-AS1, AL049870.3, DMAC2L, RTRAF, MIR5580, ENSG00000285774, MAPK1IP1L, AL161757.5, MNAT1, ZFP36L1, ENSG00000289626, EXD2, SLC39A9, ERH, COX16, SNORD56B, AC004974.1, RBM25, ENSG00000258813,
ENSG00000133961, AC005280.2, ENSG00000285006, MIDEAS, JDP2, ENSG00000259319, ENSG00000289918, LINC02288, ISM2, ENSG00000258826, FOXN3, CALM1, GPR68, AL135818.1, FBLN5, TRIP11, CPSF2, NDUFB1, DICER1, MIR3173, VRK1, HSP90AA1, ENSG00000289862, TNFAIP2, ENSG00000259717,
ENSG00000289917, ENSG00000259374, TEX22, MIR4715, ATP10A, EMC7, PGBD4, LPCAT4, AQR, ZNF770, TSLIG3B, ENSG00000278621, KNL1, ENSG00000251161, TMEM87A, GANC, TMEM62, SPG11, ENSG00000259354, CEP152, ENSG00000259700, ENSG00000259467, ATP8B4, TRPM7, LOC128092252,
SPPL2A, LYSMD2, MAPK6, LEO1, MAPK6-DT, ARPP19, RAB27A, AC018926.2, TCF12, ENSG00000285253, TCF12-DT, ENSG00000289948, LIPC, ENSG00000240163, ENSG00000273721, HERC1, PPIB, SPG21, RNU5A-1, RNU5B-1, RAB11A, AAGAB, IQCH, ENSG00000245750, THAP10,
LRRC49, ADPGK, ADPGK-AS1, ARID3B, CSK, MAN2C1, ENSG00000260274, FBXO22, ETFA, MTHFS, AC015871.7, TLNRD1, WHAMM, ZSCAN2, ENSG00000259375, AKAP13, MRPS11, MRPL46, AP3S2, SEMA4B, PRC1-AS1, CHD2, MIR3175, MCTP2, MEF2A,
MRPS34, EME2, SNORA10, SNORA64, TBL3, ENSG00000277602, TRAF7, SNORD60, SNHG19, ENSG00000281010, ENSG00000289222, LINC00921, ENSG00000290183, HMOX2, NMRAL1, UBN1, GLYR1, ENSG00000262703, ENSG00000262097, BFAR, RPS15A, LOC124903658, ACSM5, REXO5, ERI2,
IGSF6, PALB2, DCTN5, RBBP6, APOBR, IL27, ATXN2L, AC145285.3, NFATC2IP, ENSG00000284685, MVP, ENSG00000238045, ITGAL, ENSG00000261680, ZNF668, ZNF646, ENSG00000260249, SNX20, CYLD, CYLD-AS1, MIR3181, ENSG00000288725, HERPUD1, AC012181.2, CFAP69P1,
RSPRY1, PSME3IP1, ADGRG1, MMP15, CFAP20, ENSG00000260927, ENSG00000246898, ENSG00000260851, FBXL9P, TMEM208, RNU1-123P, NFAT5, MIR1538, AP1G1, ATXN1L, IST1, AC009120.2, GLG1, RFWD3, TMPOP2, MLKL, ENSG00000287194, ENSG00000260479, RNA5SP431, CMC2,
USP10, CRISPLD2, AC092723.4, AC092723.3, FOXF1, FENDRR, ZNF778, ZNF778-DT, RPL13, ENSG00000200084, VPS9D1, BHLHA9, WDR81, MIR22HG, EMC6, TAX1BP3, ZMYND15, CXCL16, MINK1, PFN1, GABARAP, ENSG00000279641, SENP3, EIF4A1, ENSG00000264772,
ALOXE3, SNORD118, MYH10, AC002091.1, GAS7, ZNF18, ENSG00000289910, COX10, COX10-DT, ENSG00000230647, ADORA2B, PIGL, TRPV2, AC093484.2, MPRIP, AC104024.4, FLCN, ENSG00000264187, DRG2, LLGL1, KSR1, POLDIP2, VMA12, ENSG00000258924, RPL23A,
SNORD42B, TRAF4, AC010761.2, PIPOX, AC104564.5, TEFM, AC138207.4, ENSG00000265118, ZNF207, MIR632, CCL2, SLFN13, PEX12, 7SK, RPL19, GSDMB, LOC105371773, ENSG00000279775, EIF1, COASY, VPS25, RPL27, TMUB2, ASB16-AS1, NMT1,
DCAKD, ACBD4, SPATA32, ENSG00000267278, ENSG00000244649, LINC03057, SPOP, ENSG00000279792, ANKRD40, MBTD1, VEZF1, SEPTIN4, TRIM37, LOC124904039, CLTC, AC091271.1, APPBP2, ENSG00000259349, PPM1D, BCAS3, CCDC47, DDX42, AC005803.1, ERN1, ENSG00000289957,
PSMD12, ABCA9, ENSG00000278972, AC137735.1, ENSG00000288006, KIF19, CD300A, CD300H, CD300E, MRPL58, GRB2, H3-3B, UNK, MIR4738, SNHG16, AC015802.4, METTL23, ENSG00000289922, CBX8, RPTOR, ENSG00000289764, FAAP100, NPLOC4, TSPAN10, AC139530.1,
ENSG00000262660, MRPL12, FOXK2, YES1, AP000894.4, MYL12B, GAPLINC, ENSG00000262001, ZBTB14, AP001496.1, ENSG00000265316, EPB41L3, RAB12, NDUFV2, ENSG00000265257, ENSG00000288939, CEP76, PSMG2, ENSG00000260302, ZNF397, INO80C, ENSG00000267140, ENSG00000289891, MOCOS, COSMOC,
CTIF, MIR4744, MEX3C, POLI, ENSG00000277324, ONECUT2, BCL2, ENSG00000278971, ZNF516-AS1, MBP, ENSG00000286186, BSG, ENSG00000267751, ARHGAP45, SBNO2, CIRBP-AS1, GAMT, GADD45B, GNA11, NCLN, DOHH, MFSD12, AC005786.2, HMG20B, ZFR2,
STAP2, DPP9, FEM1A, AC005523.1, CD209, CCL25, ZNF317, KEAP1, DNM2, MIR638, FBXW9, FARSA, TRMT1, IER2, ENSG00000267598, ENSG00000267519, AC011509.3, PKN1, FAM32A, MYO9B, HAUS8, USE1, JUND, ENSG00000064489, RFXANK,
ENSG00000213999, BORCS8, SUGP1, MAU2, TSSK6, NDUFA13, ENSG00000258674, DPY19L3, DPY19L3-DT, GPATCH1, AC008738.1, ENSG00000289378, UBA2, LOC124904695, FFAR1, ENSG00000288731, ENSG00000289246, U2AF1L4, ENSG00000188223, PSENEN, ENSG00000267120, ZNF566, ZNF566-AS1, YIF1B, ENSG00000268510,
IFNL1, RPS16, MAP3K10, RPS19, ZNF574, ENSG00000289115, LYPD5, CEACAM16-AS1, TOMM40, ENSG00000267282, RNU6-611P, GEMIN7, QPCTL, SNRPD2, CCDC61, MIR3190, MIR3191, CARD8, SPHK2, RPL18, FGF21, PLEKHA4, RPL13A, RPS11, PRRG2,
NOSIP, PRMT1, IL4I1, ATF5, NUP62, JOSD2, KLK10, FPR1, ZNF841, PPP2R1A, NLRP12, RPS9, AC245052.1, ENSG00000249189, LENG9, SHISA7, ZNF628, ENSG00000269859, AC006116.11, LOC124904784, SLC27A5, AC012313.9, EIPR1, TRAPPC12, U91324.1,
ENSG00000236008, YWHAQ, ODC1, ENSG00000257135, AC012456.2, DDX1, ATAD2B, EIF2B4, SNX17, FOSL2, AC104695.3, SLC30A6, SLC30A6-DT, NLRC4, BIRC6, TTC27, RASGRP3, AC079352.1, LINC03063, ENSG00000235848, CYP1B1-AS1, SRSF7, GEMIN6, ENSG00000252804, THADA,
EPAS1, CHAC2, AC012358.3, CFAP36, PPP4R3B, EFEMP1, AHSA2P, CCT4, LINC00309, ENSG00000288932, AFTPH, ENSG00000260101, SLC1A4, RPS15AP15, MEIS1, ENSG00000226819, PLEK, ENSG00000203395, ARHGAP25, SMANTIS, SNRNP27, PCBP1, PCBP1-AS1, TIA1, ENSG00000235035,
CCT7, STAMBP, ENSG00000271536, MTHFD2, AC073263.2, AUP1, HTRA2, ENSG00000233872, TMSB10, MAT2A, PARTICL, USP39, C2orf68, POLR1A, PTCD3, MRPL35, ENSG00000232508, ENSG00000291025, STARD7, ENSG00000204685, LOC105373496, ENSG00000235734, VWA3B, UNC50, COA5,
RPL31, AC016738.1, ENSG00000281162, ENSG00000289167, IL18R1, UXS1, AC108868.1, BCL2L11, AC017002.6, ANAPC1, IL1B, AMANZI, IL1RN, ENSG00000287165, WASH2P, DDX18, MTCO3P43, MTATP6P26, GYPC, FAM168B, HNMT, ZEB2, ZEB2-AS1, ENSG00000275372, EPC2,
MMADHC, MMADHC-DT, FMNL2, TANK, ENSG00000224467, ENSG00000230918, DHRS9, AC007405.4, ENSG00000289413, SP3, ENSG00000289296, LINC01960, WIPF1, HOXD1, HAGLR, MIR7704, ZNF804A, LOC105373780, TFPI, STK17B, SF3B1, RNU6-1029P, ENSG00000237166, ALS2, PARD3B,
KLF7, MIR7845, CCNYL1, C2orf80, AC079610.1, ATIC, ARPC2, TUBA4A, STK11IP, GAPDHP49, SERPINE2, FAM124B, DOCK10, RHBDD1, ENSG00000290086, ENSG00000290097, SP140, HTR2B, PTMA, ATG16L1, ESPNL, ENSG00000274346, TWIST2, C20orf96, TBC1D20,
FAM110A, SNRPB, NOP56, MIR1292, UBOX5, FASTKD5, SMOX, GPCPD1, SNRPB2, AL034428.1, SNX5, MGME1, CD93, ENSG00000279164, ACSS1, DEFB124, ID1, ENSG00000289875, AL049539.1, CHMP4B, TRPC4AP, UQCC1, AL035420.1, NORAD, SAMHD1,
SNHG17, SNHG11, ENSG00000283440, WFDC10B, MIR3617, PCIF1, AL162458.1, CD40, SLC35H1, LOC124904917, ENSG00000274760, KCNB1, RNF114, PTPN1, RN7SL672P, ZNF217, AURKA, CSTF1, STX16-NPEPL1, CTSZ, LSM14B, ENSG00000289236, RPS21, RPS21-DT, ENSG00000277496,
ENSG00000286155, ENSG00000286146, SAMSN1, LINC02920, C21orf91, MIR155HG, AP001442.1, LINC01695, EVA1C, ENSG00000159216, MORC3, AP000692.2, CLDN14-AS1, ENSG00000289221, DSCR9, ENSG00000205622, MX2, ABCG1, TRPM2, SLX9, LINC01547, ENSG00000288885, DIP2A, ENSG00000289421, TUBA8,
HIRA, MRPL40, GP1BB, TBX1, COMT, TXNRD2, MED15, THAP7, THAP7-AS1, TOP3B, SNRPD3, GUCD1, GGT1, MYO18B, ASPHD2, XBP1, NF2, RNF185, MIR3928, Z82244.2, CSF2RB, CYTH4, ANKRD54, EIF3L, APOBEC3B,
ATF4, ADSL, ENSG00000284431, MRTFA, RBX1, POLDIP3, Z93241.1, RNU12, SAMM50, PARVB, CDPF1, ENSG00000289858, TBC1D22A, MIR6821, AL022328.1, KLHDC7B-DT, ENSG00000289947, TRNT1, RAD18, SETD5, THUMPD3-AS1, JAGN1, FANCD2, ENSG00000291078, BRK1,
LOC102723663, CAPN7, COL6A4P1, EAF1, METTL6, ENSG00000228956, ENSG00000223791, NR1D2, THRB, STT3B, ENSG00000288926, LINC01811, OXSR1, WDR48, EIF1B, ENTPD3-AS1, AC099541.1, SEC22C, NKTR, ZNF852, SACM1L, ENSG00000230530, FYCO1, ENSG00000288717, FLT1P1,
GMPPB, PARP3, GNL3, PBRM1, CACNA1D, SELENOK, ENSG00000289063, FHIT, ADAMTS9, SLC25A26, MITF, CGGBP1, C3orf38, PROS1, STX19, RPL24, ENSG00000244119, ALCAM, CD47, MYH15, PHLDB2, AC117509.1, NAA50, ARHGAP31-AS1, CFAP91,
ENSG00000285585, PTOV1P1, TXNRD3, RPN1, RAB7A, ISY1, ISY1-RAB43, ENSG00000288996, COPG1, H1-10, ENSG00000206417, ATP2C1, ACKR4, ENSG00000251011, CDV3, ENSG00000243832, ENSG00000288700, MSL2, MRAS, KRT18P35, ATR, U2SURP, U2SURP-AS1, AC018450.1, DIPK2A,
PLOD2, LOC101928105, P2RY12, RN7SL300P, ENSG00000290079, DHX36, TIPARP, LINC00886, AC092944.1, PTX3, IQCJ-SCHIP1, IL12A, WDR49, ENSG00000286695, RPL22L1, ENSG00000234717, LINC02015, ACTL6A, AC084211.1, PSMD2, TMEM41A, TMEM41A-DT, EIF4A2, AC112907.3, RFC4,
ST6GAL1, ENSG00000280270, BCL6, TP63, ENSG00000289385, LOC124909475, AC069213.1, RNF168, SLC26A1, NELFA, TMEM128, ENSG00000289032, MRFAP1, MRFAP1L2, LINC02482, KLF17P2, CD38, TBC1D1, TLR1, TLR6, ENSG00000249019, LINC02265, ENSG00000289761, TMEM33, ENSG00000249771,
ATP8A1, GUF1, GNPDA2, GABRA2, ENSG00000249330, SNORA26, DANCR, LOC107986281, MIR4449, AC111194.1, EXOC1-AS1, SRP72, ENSG00000289393, POLR2B, YTHDC1, SDAD1, ART3, CXCL10, CXCL11, RPL36P8, NUP54, ENSG00000286074, FRAS1, LOC101928893, PRDM8,
AC073840.1, WDFY3, WDFY3-AS2, ARHGAP24, MAPK10, PYURF, PIGY, PIGY-DT, HERC3, SMARCAD1, SMARCAD1-DT, NFKB1, AF213884.3, GAR1, GAR1-DT, FAM241A, TIFA, ALPK1, CAMK2D, SNHG8, SNORA24, TNIP3, BBS7, BBS7-DT, FAT4,
LINC03140, C4orf33, AC115622.1, ENSG00000145391, AC112236.2, USP38, USP38-DT, ENSG00000278943, ENSG00000151611, NR3C2, ENSG00000287292, LRBA, SH3D19, FBXW7, ARFIP1, TIGD4, GUCY1A1, ENSG00000280140, PPID, RAPGEF2, MARCHF1, RNU6-1096P, AC012055.1, GPM6A, ACSL1,
MIR3945HG, MIR3945, AC093824.2, FRG1, FRG1-DT, CLPTM1L, ENSG00000286388, AC010445.1, C5orf22, DROSHA, SUB1, AMACR, ENSG00000289791, RAI14, AC025754.1, IL7R, ENSG00000251591, SKP2, LMBRD2, SLC1A3, NIPBL, NIPBL-DT, FYB1, AC114977.2, PTGER4,
ENSG00000289540, RPL37, PARP8, ENSG00000289056, MTREX, DHX29, IL31RA, RNU6-299P, MAP3K1, DIMT1, RGS7BP, ENSG00000251648, MAST4, RN7SL153P, ENSG00000248942, LINC01333, ENC1, CERT1, POLK, ZFYVE16, ENSG00000289317, ENSG00000245526, ARRDC3, RHOBTB3, GLRX,
AC104123.1, WDR36, AC008572.1, YTHDC2, TICAM2, ENSG00000249249, SRFBP1, ZNF608, ALDH7A1, ENSG00000279370, CDC42SE2, SKP1, SAR1B, ENSG00000280987, SNHG4, ENSG00000249689, ARHGAP26, SPINK6, MARCOL, RN7SKP145, ENSG00000230551, CSNK1A1, ENSG00000251583, HAVCR2, CYFIP2,
RNF145, ENSG00000247699, LOC102546299, LCP2, LINC01366, ENSG00000288615, AC110011.1, BNIP1, ENSG00000253172, TMED9, RMND5B, RUFY1, HNRNPH1, MAML1, MGAT1, AC008443.4, MIR4645, TUBB2A, CDYL, GCNT2, C6orf52, SMIM13, ENSG00000290062, AL357518.1, HIVEP1,
LINC02828, ENSG00000288851, HFE, H4C3, H1-4, ENSG00000291338, H2BC5, ENSG00000289117, H1-3, H2BC10, H3C9P, LOC105374988, ABT1, H2BC11, H2AC11, H2BC12, MIR3143, H2AC12, ZNF391, GPR89P, H2BC13, H2AC13, ENSG00000217862, H4C12, H2BC17,
H2AC17, AL358933.1, ZSCAN16-AS1, ZSCAN12, ENSG00000225173, LINC01623, TRIM27, POLR1H, POLR1HASP, ENSG00000278773, PPP1R11, TRIM39, HCG18, ENSG00000270604, MDC1, TUBB, MICA, ENSG00000288587, MICB, MICB-DT, HSPA1A, HSPA1L, HSPA1B, ENSG00000289829, GPSM3,
RGL2, ENSG00000289100, MIR3934, NUDT3, RPS10, RPS10-NUDT3, BLTP3A, RPL10A, MIR3925, MTCH1, PIM1, MDGA1, ZFAND3, TREM1, TFEB, TOMM6, USP49, BYSL, MED20, ENSG00000288721, CCND3, TAF8, TBCC, CNPY3, ENSG00000287825,
MAD2L1BP, ENSG00000231881, HSP90AB1, SUPT3H, CYP2AC1P, RHAG, FBXO9, SCAT8, EEF1A1, LCA5, AL391840.3, LINC02542, RNU6-130P, SMARCE1P2, PNRC1, PNRC1-DT, CCNC, AMD1, RPF2, TRAF3IP2, TUBE1, FAM229B, LINC02541, ENSG00000289925, DSE,
TSPYL1, CALHM6, KPNA5, MAN1A1, AL078600.1, RNF217-AS1, HEY2, L3MBTL3, CCNG1P1, VNN3P, RPS12, SNORD101, AL355881.1, ENSG00000290029, PDE7B-AS1, TNFAIP3, ENSG00000237499, ENSG00000226004, TXLNB, VTA1, NMBR, ENSG00000229017, STX11, ZC3H12D, RAET1M,
ESR1, SYNE1-AS1, TMEM242, ENSG00000271040, ZDHHC14, AL117344.2, SYNJ2, RSPH3, TAGAP-AS1, MRPL18, TCP1, AGPAT4, Z97205.1, ENSG00000112541, RPS6KA2, GPR31, AL135910.1, ERMARD, DYNLT2, ENSG00000227508, TBP, MICALL2, ENSG00000225981, INTS1, PSMG3-AS1,
NUDT1, MRM2, ENSG00000286192, GNA12, AC006483.2, GLCCI1, TMEM106B, SNX13, ENSG00000279048, RN7SL542P, ENSG00000290106, SNX10, ENSG00000276609, AC005162.2, ENSG00000237065, AC007036.1, GARS1, ENSG00000196295, AOAH, ENSG00000290087, ELMO1, TRGJP1, ENSG00000188185, CDK13, ENSG00000259826,
HECW1-IT1, COA1, POLM, PURB, AC004854.2, TNS3, VOPP1, LOC100996437, TYW1B, RCC1L, POR, MIR4651, CD36, HGF, SEMA3A, BET1, COL1A2-AS1, ZNF394, ZNF3, TAF6, CNPY4, ENSG00000289690, ENSG00000289691, PSMC2, ENSG00000235354,
RELN, ORC5, NAMPT, PIK3CG, ENSG00000243193, HBP1, CBLL1, MTND5P8, TFEC, ST7-OT4, ST7-AS1, ENSG00000288635, ENSG00000227532, NDUFA5, ZNF800, TMEM209, SSMEM1, CALD1, CYREN, AC083862.3, MRPS33, AGK, AGK-DT, EZH2, REPIN1,
LOC728743, LINC00996, GIMAP8, FASTK, XRCC2, TNKS, SOX7, SOX7-AS1, ENSG00000255144, RHOBTB2-AS1, TNFRSF10A, TNFRSF10A-DT, CHMP7, ENSG00000253535, NUGGC, RBPMS, RBPMS-AS1, ERLIN2, LOC102723701, DDHD2, AC084024.4, NSD3, LETM2, LOC100420944, KAT6A,
VDAC3, FNTA, POMK, ENSG00000253330, AC024451.4, RNU6ATAC32P, RPS20, SNORD54, ENSG00000253603, LINC00968, RAB2A, ENSG00000251396, AC068389.1, ASPH, AC084082.1, ENSG00000245910, TRAM1, RPL7, ENSG00000276673, E2F5, ENSG00000268080, AC068189.1, RPL30, ENSG00000288752, POLR2K,
RNF19A, MIR4471, KLF10, AZIN1, ENSG00000289653, LINC03084, EXT1, ENSG00000225885, ZHX1, ATAD2, LOC101927588, NDUFB9, TATDN1, LINC00964, LOC105375743, PCAT2, MIR1207, PVT1, MIR5194, ZFAT, DENND3-AS1, ZNF696, ENSG00000272172, MROH6, SPATC1,
EXOSC4, AC109322.1, ENSG00000290230, MAF1, HSF1, BOP1, CPSF1, AC233992.3, RPL8, MIR6850, DOCK8, AL158832.1, KANK1-AS1, RFX3, ENSG00000232104, ENSG00000288963, CDC37L1, CDC37L1-DT, PLGRKT, IL33, GLDC, MAHAC, SAMM50P1, RPS6, MLLT3,
IFNB1, IFNE, IFT74, IFT74-AS1, ENSG00000287551, NOL6, UBE2R2-AS1, CCL19, CCDC107, RMRP, AL133410.2, DCAF10, FRG1JP, LINC01506, TRPM3, ENSG00000230003, ANXA1, UBQLN1, UBQLN1-AS1, HNRNPK, RMI1, NAA35, TUT7, SYK, ENSG00000289123,
CENPP, NOL8, LOC101927993, PRXL2C, NANS, TGFBR1, MSANTD3-TMEFF1, ZNF189, MRPL50, SMC2, NIPSNAP3A, FSD1L, KLF4, TXN, LOC105376219, TLR4, ENSG00000285082, FBXW2, B3GALT9, TRAF1, LOC102723324, AL359636.2, ENSG00000289285, FPGS, ENG,
TRUB2, COQ4, SET, ZER1, MIGA2, ENSG00000204055, NUP214, MED22, RPL7A, RXRA, LOC105376314, TPRN, EHMT1, MT-TF, MT-RNR1, MT-ND5, MT-TH, MT-TS2, MT-TL2, MT-ND6, MT-CYB, MT-TE, TBL1X, HCCS, HCCS-DT,
TLR8, RNU5F-7P, ENSG00000226536, TASL, CYBB, WDR45, ENSG00000288053, TSPYL2, OGT, RLIM, BEX4, SLC25A53, PRPS1, NXT2, RNF113A, NDUFA1, C1GALT1C1, IDH3G, SSR4, RPL10, AC245140.2, IKBKG, ENSG00000233070, PRKY, DDX3Y

Transcription factor: IRF1 (interferon regulatory factor 1)
